Phenotype: phosphatidylinositol 3-kinase/protein kinase B signal transduction
Species: Danio rerio
Database: ZFIN single-gene phenotypes, by affected structure or process
Description: An intracellular signaling cassette that starts with phosphatidylinositol 3-kinase (PI3K) activation, production of phosphatidylinositol 3-phosphate (PI3P), activation of PDK1, which recruits and ending with the activation of protein kinase B (PKB, also known as Akt). PI3K is activated by cell surface receptors. Note that PTEN is an inhibitor of the pathway.
Identifier: GO:0043491
Synonyms: phosphatidylinositol 3-kinase signaling/protein kinase B signal transduction; PI3K-PKB/Akt pathway; PI3K/Akt signal transduction; PI3K/PKB signal transduction
Parent terms: is a intracellular signaling cassette
Aspect: biological process

Genes whose perturbation gives this phenotype (5):
- rps7 (ribosomal protein S7): (decreased occurrence) rps7<hi1034bTg/hi1034bTg> ZDB-PUB-140531-7
- rps3a (ribosomal protein S3A): (decreased occurrence) rps3a<hi1290Tg/hi1290Tg> ZDB-PUB-140531-7
- cep55l (centrosomal protein 55 like): (process quality) cep55l<e48/e48> ZDB-PUB-150211-5
- gsk3ba (glycogen synthase kinase 3 beta, genome duplicate a): (decreased process quality) WT + MO1-gsk3ba ZDB-PUB-140728-21
- rpl11 (ribosomal protein L11): (decreased occurrence) rpl11<hi3820bTg/hi3820bTg> ZDB-PUB-140531-7
